microRNA set: Nt5dc3
Species: Mus musculus
Database: miEAA, miRTarBase mature

microRNAs (3):
mmu-miR-17-5p mmu-miR-149-5p mmu-miR-15a-5p
